Organism: Homo sapiens
Source: GenCC gene-disease validity submissions

Genes (1):
- TINF2 (TERF1 interacting nuclear factor 2): moderate (autosomal dominant, Ambry Genetics)

Disease: pulmonary fibrosis
Identifier: MONDO:0002771
